Disease: Recurrent Haemophilus influenzae infections
Species: Homo sapiens
Database: DisGeNET, all sources
UMLS: C4025204
Class: Finding

Score 0.1 to 0.3 (7):
CFTR, CFI, IL2RG, RPGR, SCNN1A, SCNN1B, SCNN1G
